Organism: Homo sapiens
Source: Gene Ontology annotations
Aspect: molecular function
Evidence codes: IEA electronic annotation; ISS sequence or structural similarity

Genes annotated directly (1):
- LPGAT1: enables, ISS; IEA

GO term: lysophosphatidylethanolamine acyltransferase activity
Catalysis of the transfer of acyl groups from an acyl-CoA to lysophosphatidylethanolamine.
Identifier: GO:0071618
Parent terms: is a lysophospholipid acyltransferase activity
